# Immotile sperm

Organism: Homo sapiens
Source: Human Phenotype Ontology gene annotations

A lack of mobility of ejaculated sperm.

Genes with this phenotype in their diseases (17):
- DNAJB13 (DnaJ heat shock protein family (Hsp40) member B13): primary ciliary dyskinesia 34 (OMIM:617091, 1/1)
- GAS2L2 (growth arrest specific 2 like 2): ciliary dyskinesia, primary, 41 (OMIM:618449)
- RSPH9 (radial spoke head component 9): primary ciliary dyskinesia 12 (OMIM:612650)
- CFAP70 (cilia and flagella associated protein 70): spermatogenic failure 41 (OMIM:618670, 1/1)
- CFAP206 (cilia and flagella associated protein 206): spermatogenic failure 102 (OMIM:621387, 1/1)
- NUP210L (nucleoporin 210 like): spermatogenic failure 97 (OMIM:621057, 1/1)
- DNAAF5 (dynein axonemal assembly factor 5): primary ciliary dyskinesia 18 (OMIM:614874)
- CCDC39 (coiled-coil domain 39 molecular ruler complex subunit): primary ciliary dyskinesia 14 (OMIM:613807, 3/3)
- CATSPER2 (cation channel sperm associated 2): spermatogenic failure 7 (OMIM:612997, 1/2)
- STRC (stereocilin): spermatogenic failure 7 (OMIM:612997, 1/2)
- CCDC40 (coiled-coil domain 40 molecular ruler complex subunit): primary ciliary dyskinesia 15 (OMIM:613808, 2/2)
- SPINK2 (serine peptidase inhibitor Kazal type 2): spermatogenic failure 29 (OMIM:618091, 2/2)
- CATSPER1 (cation channel sperm associated 1): spermatogenic failure 7 (OMIM:612997, 1/2)
- DZIP1 (DAZ interacting zinc finger protein 1): spermatogenic failure 47 (OMIM:619102, 2/2)
- IFT74 (intraflagellar transport 74): spermatogenic failure 58 (OMIM:619585, 1/2)
- CFAP65 (cilia and flagella associated protein 65): spermatogenic failure 40 (OMIM:618664, 3/3)
- CDC14A (cell division cycle 14A): autosomal recessive nonsyndromic hearing loss 32 (OMIM:608653)

Identifier: HP:0012208
Synonyms: Nonmotile sperm
Parent terms: is a Reduced sperm motility
